Organism: Mus musculus
Source: Alliance of Genome Resources curated wild-type expression
Aspect: anatomical structure

Genes expressed here (9):
- Cbln1 (cerebellin 1 precursor protein): (TS28, RNA in situ) PMID:16930405
- Efna2 (ephrin A2): (TS28, immunohistochemistry) PMID:26666565; (TS25, immunohistochemistry) PMID:26666565; 1 more
- Efna5 (ephrin A5): (TS27, immunohistochemistry) PMID:26666565; (TS25, immunohistochemistry) PMID:26666565; 1 more
- Flt3 (FMS-like tyrosine kinase 3): (TS28, RNA in situ) PMID:7917833
- Foxb1 (forkhead box B1): (TS27, RNA in situ) PMID:9878737
- Lsamp (limbic system-associated membrane protein): (TS28, knock-in reporter) PMID:24633737
- Nkx1-2 (NK1 homeobox 2): (TS28, RNA in situ) PMID:10681422
- Prmt8 (protein arginine N-methyltransferase 8): (TS28, RNA in situ) PMID:17512914; (TS28, immunohistochemistry) PMID:19576965
- Stx12 (syntaxin 12): (TS28, immunohistochemistry) PMID:12172780

Structure: ventral cochlear nucleus
Identifier: EMAPA:36769
Parent terms: is a cochlear nucleus
